Organism: Homo sapiens
Source: DSigDB
Evidence: PubChem bioassay activity

Targets (1):
- EHMT2 (euchromatic histone lysine methyltransferase 2): Potency 25.1189 uM

Compound: CGP71683A
